# lamivudine pharmacokinetics pathway

Organism: Homo sapiens
Source: Rat Genome Database Pathway Ontology annotations
Evidence codes: EXP inferred from experiment

The pathway of processing - absorption, distribution, metabolism or elimination of lamivudine, a reverse transcriptase inhibitor used for the treatment of several virally induced diseases. Genetic variations can result in changes in the availability of the drug.

Genes annotated directly: EXP from SMPDB (18):
- ABCC1 (ATP binding cassette subfamily C member 1 (ABCC1 blood group))
- ABCC3 (ATP binding cassette subfamily C member 3)
- SULT1A1 (sulfotransferase family 1A member 1)
- PGK1 (phosphoglycerate kinase 1)
- CHPT1 (choline phosphotransferase 1)
- NT5C (5', 3'-nucleotidase, cytosolic)
- SLC22A2 (solute carrier family 22 member 2)
- ABCG2 (ATP binding cassette subfamily G member 2 (JR blood group))
- ABCC4 (ATP binding cassette subfamily C member 4 (PEL blood group))
- DCK (deoxycytidine kinase)
- NME1 (NME/NM23 nucleoside diphosphate kinase 1)
- ABCB1 (ATP binding cassette subfamily B member 1)
- PCYT1A (phosphate cytidylyltransferase 1A, choline)
- PCYT2 (phosphate cytidylyltransferase 2, ethanolamine)
- SLC22A3 (solute carrier family 22 member 3)
- SLC22A1 (solute carrier family 22 member 1)
- CMPK1 (cytidine/uridine monophosphate kinase 1)
- ABCC2 (ATP binding cassette subfamily C member 2)

Identifier: PW:0001431
Parent terms: is a lamivudine drug pathway
